# nuclear origin of replication recognition complex

Organism: Candidozyma auris
Source: Gene Ontology annotations
Aspect: cellular component
Evidence codes: IEA electronic annotation

A multisubunit complex that is located at the replication origins of a chromosome in the nucleus.

Genes annotated directly (2):
- CJI97_002343: part of, IEA
- CJI97_005437: part of, IEA

Identifier: GO:0005664
Synonyms: eukaryotic ORC; nuclear ORC
Parent terms: is a origin recognition complex; is a nuclear protein-containing complex; part of nuclear chromosome
